Set: Valine, leucine and isoleucine degradation
Species: Mus musculus
Database: Enrichr library KEGG 2019 Mouse
Set type: genes taking part in a curated pathway
Resource: https://www.kegg.jp/

Genes (56):
4930438A08Rik, Aacs, Abat, Acaa1a, Acaa1b, Acaa2, Acad8, Acadm, Acads, Acadsb, Acat1, Acsf3, Agxt2, Aldh1b1, Aldh2, Aldh3a2, Aldh6a1, Aldh7a1, Aldh9a1, Aox1, Aox2, Aox3, Aox4, Auh, Bcat1,
Bcat2, Bckdha, Bckdhb, Dbt, Echs1, Ehhadh, Hadh, Hadha, Hadhb, Hibadh, Hibch, Hmgcl, Hmgcll1, Hmgcs1, Hmgcs2, Hsd17b10, Il4i1, Il4i1b, Ivd, Lao1, Dld, Mccc1, Mccc2, Mcee, Mmut,
Oxct1, Oxct2a, Oxct2b, Pcca, Pccb, Acat2
